Plasma Membrane Bounded Cell Projection Organization (GO:0120036)
Homo sapiens, Enrichr library GO Biological Process 2026

Set type: genes annotated to a Gene Ontology biological process
Resource: http://www.geneontology.org/

Genes (153):
ADCYAP1 ADGRF1 AGER ALCAM APOE APP ARFIP2 ARMC2 ARTN ATCAY ATP1B2 ATXN10 BICDL1 BLOC1S1 BLOC1S2 BLOC1S3 BLOC1S4 BLOC1S5 BLOC1S6 BTG2 CAMSAP1 CARMIL1 CATIP CCDC32 CCDC39
CCDC40 CCL21 CCR7 CDH23 CDK16 CDK5 CDK5R1 CDNF CEP78 CFAP126 CFAP61 CNTN4 CNTNAP2 CORO1B CSF1R CTTN CYFIP1 DOCK7 DRC4 DRC9 DTNBP1 EHD1 EPHA8 ERCC6 FAM161A
FAM161B FLRT3 FRY FRYL GBA1 GDNF GPM6A GPRIN1 GPRIN2 GPRIN3 GSK3B HDGFL3 HMGB1 IL6 KIFAP3 L1CAM LAMB1 LGI1 LIMA1 LONRF2 LRP12 LYN MANF MAP1B MAP2
MAP4 MAPT MARK4 MICALL1 MICALL2 MNS1 MYOC NCDN NEDD4 NEDD4L NHERF1 NLGN1 NPY NRTN NRXN1 NTRK1 ODF2 OPHN1 PHPT1 PKD2 PLEK PLEKHA1 POU4F1 PPP1R9A PPP1R9B
PQBP1 PRDM12 PRMT1 PROM1 PROM2 PSPN PTPRG PTPRK PTPRM PTPRT PTPRU PTPRZ1 RAB11A RAB13 RAB25 RAB35 RAB6A RAB6B RAC1 RAPGEF2 RAPGEF6 RASGRF1 RB1 ROCK1 ROPN1
ROPN1B RYK SAMD14 SH3GL2 SNAPIN STMN1 STMN2 STMN3 STMN4 STMND1 STX3 TBC1D23 TBC1D24 TMEM108 TNXB TOR1A TPM1 TSGA10IP TTC17 TTC29 UHMK1 ULK1 UNC5A VAPA VPS13B
VRK1 WDPCP ZFYVE27
